Gene list: KCNT1 IDG ionchannel ARCHS4 coexpression
Species: Homo sapiens
Database: Enrichr library ARCHS4 IDG Coexp
Set type: genes whose expression correlates most with the named gene across public RNA-seq samples
Resource: http://amp.pharm.mssm.edu/archs4

Genes (299):
ABCA2, ABLIM2, ABR, AC255361.1, ADAM11, ADAM22, ADCY1, ADGRB2, ADGRL1, ADORA1, AGAP2, AIFM3, AK5, ANKRD24, APBA1, APBB1, APLP1, ARHGDIG, ARHGEF25, ARHGEF4, ARNT2, ASPNAT, ATP1A2, ATP1A3, ATP1B2,
ATP2B2, ATP2B3, B3GAT1, B4GAT1, BRSK1, BRSK2, BSN, CA11, CABP1, CACNB1, CACNG3, CADM3, CALM1, CALM3, CALN1, CALY, CAMK2A, CAMK2B, CAMK2G, CAMK2N1, CAMKK1, CAMKK2, CAMTA2, CARNS1, CASKIN1,
CBLN3, CBX7, CCK, CDH22, CDK5R2, CEND1, CERS1, CHD5, CHN1, CHRM1, CHST1, CLCN4, CLIP3, CLSTN1, CLSTN3, CNP, CNTNAP1, CPLX1, CPLX2, CPNE6, CRTC1, DBNDD2, DDN, DGKZ, DIRAS1,
DIRAS2, DLG4, DLGAP1, DLGAP3, DNAJB2, DNAJC6, DNM1, DOCK3, DUSP8, EEF1A2, ENO2, EPB41L1, EXTL1, FAIM2, FAM131B, FAM163B, FBXO2, FBXO41, GABARAPL1, GABBR1, GABBR2, GABRA1, GABRA6, GABRD, GALNT17,
GAS7, GDI1, GNAO1, GOLGA7B, GPR158, GPR162, GPRC5B, GRIN2C, GRM4, HAPLN4, HCN2, HPCA, HPCAL4, HRH3, HSPA12A, IDS, IGSF8, IQSEC2, IQSEC3, JPH3, JPH4, KCNA1, KCNA2, KCNC1, KCNC2,
KCNC3, KCNH1, KCNH3, KCNJ4, KCNJ9, KCNQ2, KCNS1, KIAA0513, KIF1A, KIF3C, KIF5A, KIFC2, KLC2, KNDC1, LGI3, LGI4, LMTK1, LMTK3, LONRF2, LRTM2, LYNX1, MAG, MAP1A, MAP3K10, MAP6D1,
MAPK8IP1, MAPK8IP2, MAPK8IP3, MAPRE3, MAPT, MBP, MCF2L, MGAT5B, MPPED1, MT3, MTSS2, MTURN, NAPB, NCDN, NCS1, NDRG2, NDRG4, NEURL1, NGEF, NPTX1, NPTXR, NRGN, NRXN2, NXPH3, NYAP1,
OLFM1, OPCML, PACSIN1, PALM, PAQR6, PCDHGC5, PDE2A, PDXP, PDZD4, PGBD5, PHF24, PHYHIP, PI4KA, PIANP, PIP4K2B, PIP5K1C, PITPNM3, PKD1, PLEKHB1, PNMA3, PNMA8B, PPFIA3, PPFIA4, PPP2R2C, PPP3R1,
PRKAR1B, PRKCE, PRKCG, PRKCZ, PRRT1, PRRT2, PSD, PSD3, PTGDS, RAB11FIP4, RAB3A, RAB6B, RAP1GAP, RAPGEF4, RASD2, RASGRF1, RBFOX1, RBFOX3, RCAN2, RIMS3, RIMS4, RNF208, RP5-1187M17.10, RPH3A, RUNDC3A,
SCAMP5, SCN1B, SCN2B, SCN4B, SCN8A, SEC14L5, SEPTIN3, SEPTIN4, SEPTIN5, SEPTIN8, SH3GL2, SHANK1, SHC3, SLC12A5, SLC17A7, SLC1A2, SLC22A17, SLC25A23, SLC6A17, SLC6A7, SLC8A2, SMIM10L2A, SMIM43, SNAP25, SNAP91,
SNCB, SNPH, SOHLH1, SPARCL1, SPRYD3, SPTAN1, SPTBN2, SPTBN4, SRCIN1, STMN3, STX1A, STX1B, STXBP1, SULT4A1, SV2A, SV2B, SYN1, SYN2, SYNGR1, SYNGR3, SYP, SYT1, SYT11, SYT2, SYT7,
TCEAL6, TEF, THRA, TMEM130, TMEM151A, TMEM151B, TMEM178A, TMEM59L, TMOD2, TOM1L2, TPPP, TSPAN7, TTBK1, TUBB4A, UNC13A, UNC5A, VAMP2, VSNL1, VWA5B2, VXN, WBP2, YWHAG, YWHAH, ZNF365
